Organism: Homo sapiens
Source: GenCC gene-disease validity submissions

Genes (120):
- CRB2 (crumbs cell polarity complex component 2): limited (autosomal recessive, G2P) PMID:30593785
- SNRNP200 (small nuclear ribonucleoprotein U5 subunit 200): supportive (autosomal dominant, Orphanet) PMID:20301590
- MERTK (MER proto-oncogene, tyrosine kinase): supportive (autosomal dominant, Orphanet) PMID:20301590
- ZNF513 (zinc finger protein 513): supportive (autosomal dominant, Orphanet) PMID:20301590
- CLRN1 (clarin 1): supportive (autosomal dominant, Orphanet) PMID:20301590
- CA4 (carbonic anhydrase 4): supportive (autosomal dominant, Orphanet) PMID:20301590; limited (autosomal dominant, G2P) PMID:7581389 PMID:15090652
- NRL (neural retina leucine zipper): supportive (autosomal dominant, Orphanet) PMID:20301590
- RAX2 (retina and anterior neural fold homeobox 2): definitive (autosomal recessive, G2P) PMID:30377383; moderate (autosomal recessive, Franklin by Genoox) PMID:30377383
- SAXO6 (stabilizer of axonemal microtubules 6): supportive (autosomal dominant, Orphanet) PMID:41742423
- FSCN2 (fascin actin-bundling protein 2, retinal): supportive (autosomal dominant, Orphanet) PMID:20301590
- IFT172 (intraflagellar transport 172): supportive (autosomal dominant, Orphanet) PMID:25168386
- RNU6-2 (RNA, U6 small nuclear 2): supportive (autosomal dominant, Orphanet) PMID:41513982
- MAK (male germ cell associated kinase): supportive (autosomal dominant, Orphanet) PMID:20301590
- FAM161A (FAM161 centrosomal protein A): supportive (autosomal dominant, Orphanet) PMID:20301590
- IMPDH1 (inosine monophosphate dehydrogenase 1): supportive (autosomal dominant, Orphanet) PMID:20301590
- GUCA1B (guanylate cyclase activator 1B): supportive (autosomal dominant, Orphanet) PMID:20301590
- CRB1 (crumbs cell polarity complex component 1): supportive (autosomal dominant, Orphanet) PMID:20301590
- RPGR: supportive (autosomal dominant, Orphanet)
- ARL3 (ARF like GTPase 3): limited (autosomal dominant, Illumina) PMID:26964041 PMID:33598457; supportive (autosomal dominant, Orphanet) PMID:26964041
- SLC7A14 (solute carrier family 7 member 14): supportive (autosomal dominant, Orphanet) PMID:24670872
- PDE6B (phosphodiesterase 6B): supportive (autosomal dominant, Orphanet) PMID:20301590
- PRPH2 (peripherin 2): supportive (autosomal dominant, Orphanet) PMID:20301590
- KIZ (kizuna centrosomal protein): supportive (autosomal dominant, Orphanet) PMID:24680887
- REEP6 (receptor accessory protein 6): supportive (autosomal dominant, Orphanet) PMID:27889058; definitive (autosomal recessive, G2P) PMID:27889058 PMID:28369466
- KLHL7 (kelch like family member 7): supportive (autosomal dominant, Orphanet) PMID:20301590
- AHI1 (Abelson helper integration site 1): limited (autosomal recessive, Ambry Genetics); supportive (autosomal dominant, Orphanet) PMID:28442540
- PDE6G (phosphodiesterase 6G): supportive (autosomal dominant, Orphanet) PMID:20301590
- ABCA4 (ATP binding cassette subfamily A member 4): supportive (autosomal dominant, Orphanet) PMID:20301590
- IFT140 (intraflagellar transport 140): supportive (autosomal dominant, Orphanet) PMID:26216056
- ARL2BP (ARF like GTPase 2 binding protein): supportive (autosomal dominant, Orphanet) PMID:23849777
- TTC8 (tetratricopeptide repeat domain 8): supportive (autosomal dominant, Orphanet) PMID:20301590
- CEP250 (centrosomal protein 250): limited (autosomal recessive, Franklin by Genoox) PMID:30998843
- PRPF6 (pre-mRNA processing factor 6): supportive (autosomal dominant, Orphanet) PMID:20301590
- IMPG2 (interphotoreceptor matrix proteoglycan 2): supportive (autosomal dominant, Orphanet) PMID:20301590
- SAG (S-antigen visual arrestin): supportive (autosomal dominant, Orphanet) PMID:20301590
- CNGA1 (cyclic nucleotide gated channel subunit alpha 1): supportive (autosomal dominant, Orphanet) PMID:20301590
- BEST1 (bestrophin 1): supportive (autosomal dominant, Orphanet) PMID:20301590; definitive (autosomal recessive, G2P) PMID:19853238
- EYS (EGF-like photoreceptor maintenance factor): supportive (autosomal dominant, Orphanet) PMID:20301590; definitive (autosomal recessive, G2P) PMID:18836446 PMID:18976725
- RP2 (RP2 activator of ARL3 GTPase): supportive (autosomal dominant, Orphanet)
- NEK2 (NIMA related kinase 2): supportive (autosomal dominant, Orphanet) PMID:24043777
- RPE65 (retinoid isomerohydrolase RPE65): supportive (autosomal dominant, Orphanet) PMID:20301590; definitive (autosomal recessive, G2P) PMID:9326941 PMID:9501220
- TUB (TUB bipartite transcription factor): supportive (autosomal dominant, Orphanet) PMID:24375934
- RNU4-2 (RNA, U4 small nuclear 2): supportive (autosomal dominant, Orphanet) PMID:41513982
- DYNC2I2 (dynein 2 intermediate chain 2): limited (autosomal recessive, PanelApp Australia) PMID:24183449 PMID:24183451
- CERKL (CERK like autophagy regulator): supportive (autosomal dominant, Orphanet) PMID:20301590
- DSCAML1 (DS cell adhesion molecule like 1): limited (autosomal recessive, G2P) PMID:29320387
- NEUROD1 (neuronal differentiation 1): limited (autosomal recessive, Franklin by Genoox) PMID:25477324
- TULP1 (TUB like protein 1): supportive (autosomal dominant, Orphanet) PMID:20301590
- IDH3B (isocitrate dehydrogenase (NAD(+)) 3 non-catalytic subunit beta): supportive (autosomal dominant, Orphanet) PMID:20301590
- CNGB1 (cyclic nucleotide gated channel subunit beta 1): supportive (autosomal dominant, Orphanet) PMID:20301590
- LRAT (lecithin retinol acyltransferase): supportive (autosomal dominant, Orphanet) PMID:18055821 PMID:20301590
- IFT88 (intraflagellar transport 88): supportive (autosomal dominant, Orphanet) PMID:29978320
- POC5 (POC5 centriolar protein): limited (autosomal recessive, Franklin by Genoox) PMID:29272404
- DHX32 (DEAH-box helicase 32 (putative)): limited (autosomal recessive, G2P) PMID:29320387
- CDHR1 (cadherin related family member 1): supportive (autosomal dominant, Orphanet) PMID:20087419
- CC2D2A (coiled-coil and C2 domain containing 2A): supportive (autosomal dominant, Orphanet) PMID:30267408
- COQ8B (coenzyme Q8B): supportive (autosomal dominant, Orphanet) PMID:39226897
- ROM1 (retinal outer segment membrane protein 1): supportive (autosomal dominant, Orphanet) PMID:20301590
- HGSNAT (heparan-alpha-glucosaminide N-acetyltransferase): supportive (autosomal dominant, Orphanet) PMID:25859010
- RNU6-1 (RNA, U6 small nuclear 1): supportive (autosomal dominant, Orphanet) PMID:41513982
- PCARE (photoreceptor cilium actin regulator): supportive (autosomal dominant, Orphanet) PMID:20301590
- CFAP418 (cilia and flagella associated protein 418): supportive (autosomal dominant, Orphanet) PMID:20301590 PMID:22177090
- IMPG1 (interphotoreceptor matrix proteoglycan 1): moderate (autosomal recessive, Franklin by Genoox) PMID:32817297; moderate (autosomal dominant, Franklin by Genoox) PMID:32817297; supportive (autosomal dominant, Orphanet) PMID:32817297
- RP9 (RP9 pre-mRNA splicing factor): supportive (autosomal dominant, Orphanet) PMID:20301590
- RNU6-9 (RNA, U6 small nuclear 9): supportive (autosomal dominant, Orphanet) PMID:41513982
- POMGNT1 (protein O-linked mannose N-acetylglucosaminyltransferase 1 (beta 1,2-)): supportive (autosomal dominant, Orphanet) PMID:26908613
- SCAPER (S-phase cyclin A associated protein in the ER): supportive (autosomal dominant, Orphanet) PMID:28794130
- CLCC1 (chloride channel CLIC like 1): limited (autosomal recessive, G2P) PMID:30157172
- PRCD (photoreceptor disc component): supportive (autosomal dominant, Orphanet) PMID:20301590
- AHR (aryl hydrocarbon receptor): supportive (autosomal dominant, Orphanet) PMID:29726989
- SLC66A1 (solute carrier family 66 member 1): strong (autosomal recessive, PanelApp Australia) PMID:35486108
- RHO (rhodopsin): supportive (autosomal dominant, Orphanet) PMID:20301590
- SAMD11 (sterile alpha motif domain containing 11): limited (autosomal recessive, Ambry Genetics); strong (autosomal recessive, G2P) PMID:27734943; limited (autosomal recessive, Franklin by Genoox) PMID:27734943
- CFAP20 (cilia and flagella associated protein 20): supportive (autosomal dominant, Orphanet) PMID:36329026
- SLC4A7 (solute carrier family 4 member 7): moderate (autosomal recessive, PanelApp Australia) PMID:32594822 PMID:35486108
- YPEL2 (yippee like 2): limited (autosomal dominant, Franklin by Genoox) PMID:33022222
- PRPF8 (pre-mRNA processing factor 8): supportive (autosomal dominant, Orphanet) PMID:20301590
- EP300 (EP300 lysine acetyltransferase): limited (autosomal dominant, G2P) PMID:29320387
- IFT43 (intraflagellar transport 43): supportive (autosomal dominant, Orphanet) PMID:28973684
- PRPF4 (pre-mRNA splicing tri-snRNP complex factor PRPF4): supportive (autosomal dominant, Orphanet) PMID:24419317
- PDE6A (phosphodiesterase 6A): supportive (autosomal dominant, Orphanet) PMID:20301590
- FDFT1 (farnesyl-diphosphate farnesyltransferase 1): limited (autosomal recessive, G2P) PMID:29320387
- DHX38 (DEAH-box helicase 38): supportive (autosomal dominant, Orphanet) PMID:30208423; limited (autosomal recessive, G2P) PMID:24737827
- HKDC1 (hexokinase domain containing 1): limited (autosomal recessive, G2P) PMID:30085091; supportive (autosomal dominant, Orphanet) PMID:30085091
- SPP2 (secreted phosphoprotein 2): limited (autosomal dominant, G2P) PMID:26459573; limited (autosomal dominant, Franklin by Genoox) PMID:26459573
- RP1L1 (RP1 like 1): supportive (autosomal dominant, Orphanet) PMID:31833436; definitive (autosomal recessive, G2P) PMID:23281133 PMID:25324289
- IDH3G (isocitrate dehydrogenase (NAD(+)) 3 non-catalytic subunit gamma): limited (x-linked, Ambry Genetics); supportive (autosomal dominant, Orphanet) PMID:40119724
- PRPF31 (pre-mRNA processing factor 31): supportive (autosomal dominant, Orphanet) PMID:20301590
- AGBL5 (AGBL carboxypeptidase 5): supportive (autosomal dominant, Orphanet) PMID:26720455
- PROM1 (prominin 1): supportive (autosomal dominant, Orphanet) PMID:20301590
- KIAA1549 (KIAA1549): supportive (autosomal dominant, Orphanet) PMID:30120214; limited (autosomal recessive, G2P) PMID:30120214
- ARL6 (ARF like GTPase 6): supportive (autosomal dominant, Orphanet) PMID:20301590
- RGR (retinal G protein coupled receptor): supportive (autosomal dominant, Orphanet) PMID:20301590
- USH2A (usherin): supportive (autosomal dominant, Orphanet) PMID:20301590
- ADGRA3 (adhesion G protein-coupled receptor A3): limited (autosomal recessive, G2P) PMID:23105016; limited (autosomal recessive, PanelApp Australia) PMID:23105016
- GDPD1 (glycerophosphodiester phosphodiesterase domain containing 1): limited (autosomal dominant, Franklin by Genoox) PMID:33022222
- ZNF408 (zinc finger protein 408): supportive (autosomal dominant, Orphanet) PMID:25882705
- SEMA4A (semaphorin 4A): supportive (autosomal dominant, Orphanet) PMID:20301590
- RP1 (RP1 axonemal microtubule associated): supportive (autosomal dominant, Orphanet) PMID:20301590
- PRPF3 (pre-mRNA processing factor 3): supportive (autosomal dominant, Orphanet) PMID:20301590
- BBS1 (Bardet-Biedl syndrome 1): supportive (autosomal dominant, Orphanet) PMID:33910932
- SCLT1 (sodium channel and clathrin linker 1): limited (autosomal recessive, G2P) PMID:28005958
- ARHGEF18 (Rho/Rac guanine nucleotide exchange factor 18): supportive (autosomal dominant, Orphanet) PMID:28132693
- BBS2 (Bardet-Biedl syndrome 2): supportive (autosomal dominant, Orphanet) PMID:25541840
- SLC37A3 (solute carrier family 37 member 3): moderate (autosomal recessive, Ambry Genetics); strong (autosomal recessive, PanelApp Australia) PMID:28041643 PMID:35486108
- CRX (cone-rod homeobox): supportive (autosomal dominant, Orphanet) PMID:20301590
- RNU6-8 (RNA, U6 small nuclear 8): supportive (autosomal dominant, Orphanet) PMID:41513982
- TMEM216 (transmembrane protein 216): supportive (autosomal dominant, Orphanet) PMID:39191256
- NR2E3 (nuclear receptor subfamily 2 group E member 3): supportive (autosomal dominant, Orphanet) PMID:20301590
- IDH3A (isocitrate dehydrogenase (NAD(+)) 3 catalytic subunit alpha): strong (autosomal recessive, G2P) PMID:28412069 PMID:30058936
- RBP3 (retinol binding protein 3): supportive (autosomal dominant, Orphanet) PMID:19074801 PMID:20301590
- OFD1 (OFD1 centriole and centriolar satellite protein): supportive (autosomal dominant, Orphanet) PMID:22619378
- SPATA7 (spermatogenesis associated 7): supportive (autosomal dominant, Orphanet) PMID:19268277 PMID:20301590
- RLBP1 (retinaldehyde binding protein 1): supportive (autosomal dominant, Orphanet) PMID:20301590
- DHDDS (dehydrodolichyl diphosphate synthase subunit): supportive (autosomal dominant, Orphanet) PMID:20301590
- RDH12 (retinol dehydrogenase 12): supportive (autosomal dominant, Orphanet) PMID:20301590
- ADIPOR1 (adiponectin receptor 1): limited (autosomal dominant, Franklin by Genoox) PMID:27655171; moderate (semidominant, PanelApp Australia) PMID:27655171
- TOPORS (TOP1 binding arginine/serine rich protein, E3 ubiquitin ligase): supportive (autosomal dominant, Orphanet) PMID:20301590
- FSD1L (fibronectin type III and SPRY domain containing 1 like): supportive (autosomal dominant, Orphanet) PMID:41720099
- SLC39A12 (solute carrier family 39 member 12): limited (autosomal recessive, PanelApp Australia) PMID:35486108

Disease: retinitis pigmentosa
Identifier: MONDO:0019200
